RGPD8
Homo sapiens, Enrichr library huMAP

Set type: proteins that physically interact with the named protein or belong to its complex
Resource: http://proteincomplexes.org/

Genes (21):
- AAAS (aladin WD repeat nucleoporin)
- CDCA2 (cell division cycle associated 2)
- GLE1 (GLE1 RNA export mediator)
- NDC1 (NDC1 transmembrane nucleoporin)
- NUP107 (nucleoporin 107)
- NUP153 (nucleoporin 153)
- NUP160 (nucleoporin 160)
- NUP205 (nucleoporin 205)
- NUP210 (nucleoporin 210)
- NUP35 (nucleoporin 35)
- NUP42 (nucleoporin 42)
- NUP43 (nucleoporin 43)
- NUP50 (nucleoporin 50)
- NUP85 (nucleoporin 85)
- NUP98 (nucleoporin 98 and 96 precursor)
- NXF1 (nuclear RNA export factor 1)
- RANGAP1 (Ran GTPase activating protein 1)
- SMPD4 (sphingomyelin phosphodiesterase 4)
- SUMO1 (small ubiquitin like modifier 1)
- TMEM209 (transmembrane protein 209)
- TMEM214 (transmembrane protein 214)
